# hexose metabolic process

Organism: Arabidopsis thaliana
Source: Gene Ontology annotations
Aspect: biological process
Evidence codes: IEA electronic annotation

The chemical reactions and pathways involving a hexose, any monosaccharide with a chain of six carbon atoms in the molecule.

Genes annotated directly: involved in, IEA (9):
HXK3, AT1G47845, HXK1, ATHXK4, HXK2, AT3G17940, HKL3, AT3G47800, HKL1

Further genes annotated to more specific terms (107):
- AT3G42850 (Mevalonate/galactokinase family protein)
- AT5G18200 (putative galactose-1-phosphate uridyltransferase)
- GolS7 (galactinol synthase 7)
- G6PD2 (glucose-6-phosphate dehydrogenase 2)
- BGAL10 (beta-galactosidase 10)
- FBA6 (Aldolase superfamily protein)
- AT1G06020 (pfkB-like carbohydrate kinase family protein)
- FBA1 (fructose-bisphosphate aldolase 1)
- AT1G06030 (pfkB-like carbohydrate kinase family protein)
- FBA4 (Aldolase superfamily protein)
- AT5G15140 (Galactose mutarotase-like superfamily protein)
- FBA2 (fructose-bisphosphate aldolase 2)
- GAPA-2 (glyceraldehyde 3-phosphate dehydrogenase A subunit 2)
- FBA5 (Aldolase superfamily protein)
- BGAL1 (beta galactosidase 1)
- AT5G42740 (Sugar isomerase (SIS) family protein)
- BGAL5 (beta-galactosidase 5)
- GMII (golgi alpha-mannosidase II)
- PPC1 (phosphoenolpyruvate carboxylase 1)
- AT3G01260 (Galactose mutarotase-like superfamily protein)
- G6PD5 (glucose-6-phosphate dehydrogenase 5)
- DPE1 (disproportionating enzyme)
- FBP (Inositol monophosphatase family protein)
- PGK1 (phosphoglycerate kinase 1)
- PPC3 (phosphoenolpyruvate carboxylase 3)
- PGI1 (phosphoglucose isomerase 1)
- AT2G31390 (pfkB-like carbohydrate kinase family protein)
- PGM
- GolS4 (galactinol synthase 4)
- AT1G50390 (pfkB-like carbohydrate kinase family protein)
- AT5G66150 (Glycosyl hydrolase family 38 protein)
- MUR3 (Exostosin family protein)
- VTC2 (GDP-L-galactose phosphorylase 1)
- BGAL16 (beta-galactosidase 16)
- F2KP (fructose-2,6-bisphosphatase)
- PDE345 (Aldolase superfamily protein)
- BGAL11 (beta-galactosidase 11)
- HCEF1 (high cyclic electron flow 1)
- PPC4 (phosphoenolpyruvate carboxylase 4)
- AT5G51830 (pfkB-like carbohydrate kinase family protein)
- GER1
- G6PD3 (glucose-6-phosphate dehydrogenase 3)
- G6PD4 (glucose-6-phosphate dehydrogenase 4)
- GolS1 (galactinol synthase 1)
- AT2G04060 (glycosyl hydrolase family 35 protein)
- GAPC1 (glyceraldehyde-3-phosphate dehydrogenase C subunit 1)
- GAPCP-2 (glyceraldehyde-3-phosphate dehydrogenase of plastid 2)
- AT3G26720 (Glycosyl hydrolase family 38 protein)
- BGAL12 (beta-galactosidase 12)
- TIM (triosephosphate isomerase)
- MUR4 (NAD(P)-binding Rossmann-fold superfamily protein)
- GAPB (glyceraldehyde-3-phosphate dehydrogenase B subunit)
- BGAL15 (beta-galactosidase 15)
- SBPASE (sedoheptulose-bisphosphatase)
- BGAL8 (beta-galactosidase 8)
- BGAL14 (beta-galactosidase 14)
- FBA7 (Aldolase superfamily protein)
- PCK2 (phosphoenolpyruvate carboxykinase 2)
- FUC1 (alpha-L-fucosidase 1)
- VTC5 (GDP-L-galactose phosphorylase VITAMIN C DEFECTIVE 5 (VTC5))
- iPGAM2 (Phosphoglycerate mutase, 2,3-bisphosphoglycerate-independent)
- BGAL9 (beta galactosidase 9)
- BGAL4 (beta-galactosidase 4)
- FUT11 (fucosyltransferase 11)
- G6PD6 (glucose-6-phosphate dehydrogenase 6)
- AT5G13980 (Glycosyl hydrolase family 38 protein)
- PPC2 (phosphoenolpyruvate carboxylase 2)
- GAPCP-1 (glyceraldehyde-3-phosphate dehydrogenase of plastid 1)
- AT4G10260 (pfkB-like carbohydrate kinase family protein)
- UGE5 (UDP-D-glucose/UDP-D-galactose 4-epimerase 5)
- PCK1 (phosphoenolpyruvate carboxykinase 1)
- PMM (phosphomannomutase)
- AT1G56190 (Phosphoglycerate kinase family protein)
- BGAL17 (beta-galactosidase 17)
- AT1G66430 (pfkB-like carbohydrate kinase family protein)
- GolS5 (galactinol synthase 5)
- GalAK (galacturonic acid kinase)
- GALK (Mevalonate/galactokinase family protein)
- TPI (triosephosphate isomerase)
- DUR (NAD(P)-binding Rossmann-fold superfamily protein)
- ARA1 (arabinose kinase)
- AT4G20860 (FAD-binding Berberine family protein)
- GAPC2 (glyceraldehyde-3-phosphate dehydrogenase C2)
- BGAL7 (beta-galactosidase 7)
- BGAL3 (beta-galactosidase 3)
- GolS2 (galactinol synthase 2)
- UGE2 (UDP-D-glucose/UDP-D-galactose 4-epimerase 2)
- MEE25 (NAD(P)-binding Rossmann-fold superfamily protein)
- AT5G44360 (FAD-binding Berberine family protein)
- AT4G20460 (NAD(P)-binding Rossmann-fold superfamily protein)
- FBA8 (Aldolase superfamily protein)
- UGE3 (UDP-D-glucose/UDP-D-galactose 4-epimerase 3)
- BGAL2 (beta-galactosidase 2)
- iPGAM1 (Phosphoglycerate mutase, 2,3-bisphosphoglycerate-independent)
- GolS3 (galactinol synthase 3)
- MUM2 (Glycosyl hydrolase family 35 protein)
- GolS10 (Nucleotide-diphospho-sugar transferases superfamily protein)
- AT1G22170 (Phosphoglycerate mutase family protein)
- AT2G16730 (glycosyl hydrolase family 35 protein)
- GolS6 (galactinol synthase 6)
- AT5G64380 (Inositol monophosphatase family protein)
- G6PD1 (glucose-6-phosphate dehydrogenase 1)
- AT3G59480 (pfkB-like carbohydrate kinase family protein)
- GAPA (glyceraldehyde 3-phosphate dehydrogenase A subunit)
- PGK (phosphoglycerate kinase)
- RHD1 (NAD(P)-binding Rossmann-fold superfamily protein)
- UGE1 (UDP-D-glucose/UDP-D-galactose 4-epimerase 1)

Identifier: GO:0019318
Synonyms: hexose metabolism
Parent terms: is a monosaccharide metabolic process
Child terms with annotated genes: fructose metabolic process (9); fucose metabolic process (4); glucose metabolic process (55); galactose metabolic process (44); mannose metabolic process (5); hexose biosynthetic process (30); hexose catabolic process (30)
